Disease: Bartter disease type 4A
Species: Danio rerio
Database: Alliance of Genome Resources disease annotations
Description: A Bartter disease that has material basis in homozygous or compound heterozygous mutation in the BSND gene on chromosome 1p32.
Identifier: DOID:0110145
Synonyms: BARTS4A; Bartter syndrome type 4A; BARTTER SYNDROME, TYPE 4A, NEONATAL, WITH SENSORINEURAL DEAFNESS; BSND; BSND-RELATED CONDITION
Parent terms: is a sensorineural hearing loss; is a Bartter disease
Evidence codes: IEA electronic annotation

Associated genes (1):
- bsnd (barttin CLCNK type accessory subunit beta): implicated via orthology, IEA based on BSND (Hsa), Bsnd (Mmu)
